# NB7-4 lineage neuron

Organism: Drosophila melanogaster
Source: Alliance of Genome Resources curated wild-type expression

Any neuron that develops from neuroblast NB7-4 at any stage of life.

Genes expressed here (2):
- TfAP-2 (Transcription factor AP-2): (adult stage, in situ reporter) PMID:32216875
- unc-4 (unc-4): (adult stage, in situ reporter) PMID:32216875

Further genes annotated to more specific terms (3):
- twz (tiwaz)
- kn (knot)
- acj6 (abnormal chemosensory jump 6)

Identifier: FBbt:00048946
Synonyms: lineage 23 neuron; NB7-4 lineage neuron
Parent terms: is a ectodermal derivative; is a CNS neuron
Child terms with annotated genes: lineage 23 secondary neuron (3)
